calcium ion homeostasis
Arabidopsis thaliana, Gene Ontology annotations

Any process involved in the maintenance of an internal steady state of calcium ions within an organism or cell.

Identifier: GO:0055074
Synonyms: regulation of calcium ion concentration
Parent terms: is a monoatomic cation homeostasis; is a inorganic ion homeostasis
Child terms with annotated genes: intracellular calcium ion homeostasis (79)
Aspect: biological process
Evidence codes: IMP mutant phenotype

Genes annotated directly (3):
- AT1G53210 (sodium/calcium exchanger family protein / calcium-binding EF hand family protein): acts upstream of or within, IMP PMID:23148213
- iqd21 (IQ-domain 21): involved in, IMP PMID:16651523
- PLC9 (phosphatidylinositol-speciwc phospholipase C9): acts upstream of or within, IMP PMID:22007900

Further genes annotated to more specific terms (78):
AT5G36290, CNGC18, GLR1.4, AT1G68650, CNGC16, AT4G32060, AT5G49945, CNGC15, GLR2.8, ACA4, GLUR2, ACA11, CNGC5, CNGC8, GLR3.5, AT3G12030, GLR2.2, AT1G29020, AT4G13590, ECA1, CNGC19, AT1G57610, DND1, GLR2.3, CNGC7,
GLR2.4, PHYB, GLR2.9, CNGC3, GLR2, GLR1.1, CAX4, CNGC4, AT5G42610, GLR2.7, PDR2, CAX5, ECA4, CNBT1, AT4G24330, ATGLR1.2, AT5G06660, CAX2, ACA10, CNGC17, GLR2.6, AT5G66650, CNGC14, ECA3, AT1G09575,
ECA2, AT2G34020, AT1G64150, CNGC12, GLR5, GLR1.3, CNGC11, GLR3.4, GLR2.5, CRY2, CAX6, AT4G31200, GLR3.3, CAX1, CRY1, CNGC6, ACA8, AT2G34030, GLR3.6, AT1G25520, CNGC10, AT2G23790, GLR2.1, CNGC9, CAX3,
AT4G36820, CNGC1, CNGC13
